GO term: tachykinin receptor signaling pathway
Species: Macaca mulatta
Database: Gene Ontology annotations
Description: A G protein-coupled receptor signaling pathway initiated by tachykinin binding to its receptor on the surface of a target cell, and ending with the regulation of a downstream cellular process. Tachykinin is a short peptide with the terminal sequence (Phe-X-Gly-Leu-Met-NH2).
Identifier: GO:0007217
Synonyms: tachykinin signalling pathway
Parent terms: is a G protein-coupled receptor signaling pathway
Child terms with annotated genes: phospholipase C-activating tachykinin receptor signaling pathway (3)
Aspect: biological process
Evidence codes: IBA biological aspect of ancestor; IEA electronic annotation

Genes annotated directly (1):
- TAC1 (tachykinin precursor 1): involved in, IEA; IBA

Genes annotated directly: involved in, IEA (6):
GRK2, GRK5, TAC3, TACR1, TACR2, TACR3

Further genes annotated to more specific terms (1):
GNAQ
